Gene list: box h/aca rnp complex
Species: Homo sapiens
Database: Harmonizome dataset GO Cellular Component Annotations 2015
Description: A ribonucleoprotein complex that contains an RNA of the box H/ACA type, a subtype of the small nucleolar RNA (snoRNA) family. RNA pseudouridylation (isomerization of uridine to pseudouridine) is the major, and most likely the ancestral, function of H/ACA RNPs, although some have evolved other functions. Pseudouridylation targets include both large and small ribosomal RNAs (rRNAs), and on U2 small nuclear RNA (U2 snRNA). (Gene Ontology, GO_0072588)
Link: http://amigo.geneontology.org/amigo/term/GO:0072588
Set type: cellular component

Genes (3):
- NOP10 (NOP10 ribonucleoprotein)
- GAR1 (GAR1 ribonucleoprotein)
- DKC1 (dyskerin pseudouridine synthase 1)
